Tox (thymocyte selection-associated high mobility group box) (part 2 of 2)
Mus musculus, TFLink, small- and large-scale evidence

Targets, continued:
Pex14, Fosl2, Dtwd2, Wrnip1, Bola3, Ubr4, Bbip1, Luc7l3, Rab8a, Eif4ebp2, F2r, Aida, Tcf3, Map3k15, Ppp1r3e, Exoc2, Kdelr2, Oxsm, Mesd, Papola, Gsn, Fam53c, Mapk7, Gtf2h2, P4hb,
Usp1, Derpc, Wwox, Rbm47, Irf2bp2, Ugdh, Ets2, Rev1, Rasal2, Riok3, Pycr3, Pip4p1, Unc119, Nelfe, Sh3glb2, Mapre1, Stambpl1, Lekr1, Cuedc1, Kdm4b, Nr2f6, Dtl, Brd2, Hic1, Rab11a,
Pfn2, Slc25a28, Dnaja3, Gemin7, Atp8b3, Gm10720, Mtrr, Elf4, Fem1b, Acot7, Sec22a, Pip4k2c, Rps27l, Kctd10, Eif5a, E130116L18Rik, Rfx3, Nxpe3, Avl9, Manf, Eif2s1, Rab11fip4, Arl5a, Mfn2, Rogdi,
Eif3j1, Tmem115, Comt, Harbi1, Sgtb, Abcc5, Eif4ebp1, Gskip, Uap1l1, Nherf1, Akip1, Zdhhc2, Itgb3bp, Aaas, Or8g26, Ccl27a, Cluh, Pts, Pcgf5, Pde7a, Rad23b, Ufd1, Ssbp3, Ago2, Asxl3,
Eif3d, Riok2, AB124611, Sun2, Gpr137, Pheta1, Tceanc2, Nup205, Nfyb, Dnajc2, Kif1b, Ddx59, Lancl1, Ufsp2, H3-3a, Rps17, Pigs, Tmed4, Oser1, Sik3, Trafd1, Ccdc85b, 9430015G10Rik, Nomo1, 1110004F10Rik,
Shoc2, Strn4, Rab22a, Donson, Nol8, Bcar3, Frem1, Lacc1, Tnpo2, Phlda3, Setdb2, Osbp, Ints12, AW554918, Lmna, Tab1, Trim39, Depdc1b, Fars2, Fam53b, Gm43552, Ipo7, Man1c1, Ankrd13c, Pemt,
Cct5, Fbxo27, Marchf5, Nub1, Tinf2, Fgf9, Rgs2, Armc1, Eif1ax, Chtop, Vrk2, Nsmce4a, Ube2z, Cmpk1, Ern1, D5Ertd579e, Maea, Nr1d2, Fitm2, Nectin1, Trmt10a, Il13ra1, Caprin1, Sinhcaf, Lpcat3,
Dis3l, Rnpc3, Macir, Wtap, Togaram1, Guk1, Echdc1, Ece1, Cdan1, Dipk1a, Wac, Pwwp2a, Zcchc4, Ppm1l, Ccnj, Wbp4, Chtf8, Sidt2, Cenps, Syvn1, Cct3, Cldn7, Ubxn6, Cnnm3, Zfp787,
Irs2, Rpl11, Tsr1, Rexo2, Lrrc75b, Syncrip, Abcc4, Gm43302, Nck1, Pusl1, Mtnap1, Taok1, Lyset, Smad4, Batf2, Rab10, Ercc5, Kcnc4, Ddi2, Rufy1, Gipc1, Grk6, Capn10, Ldha, Ralgds,
Ulk2, Erfe, Lasp1, Dynll2, Ice1, Yipf3, Zfp607b, Elk4, Letmd1, Fkbp1b, Rnf146, Hacd2, Mob3c, 2310061I04Rik, Clec16a, Disp1, Ccdc6, Hps4, P4ha1, Glt8d1, Usp22, Scarb2, Tgds, Pafah1b1, Polr2c,
Eif4a1, Cep19, Rita1, Edem3, Scyl3, Bahd1, Ctc1, Prpf39, Pcsk7, Cdca4, Stau2, Tsc1, Glyr1, Sepsecs, Tatdn2, Pds5b, 1700129C05Rik, Cdc123, Ndfip1, Adamts3, Uck2, Ccdc73, Panx1, Ifnar1, Mrpl1,
Ndrg1, Alg5, Timmdc1, Mrto4, Mlxip, Uqcrq, Gm10717, Qki, Nr6a1, Bag1, Insig1, Lims1, Orc3, Cacna1h, Stim2, Suz12, Xylt1, Cdkn2a, Dnajc9, Tgfb1, Dido1, Dnajc11, Adss1, Rprd2, Aurka,
Pls1, Pld2, Unc13a, Ndrg3, Cnst, Zbtb37, Slc35a3, Armc6, Pcmtd1, Spsb1, Tgfa, Nek7, Zfp318, Socs3, Cpm, Asap2, Zc3h12c, Eif4g2, Axin2, Nfkbia, Trpc1, Sdhb, Snrpa1, Cdon, Slc47a2,
Tpm3, Diaph3, Slc27a4, Trmo, Tcf25, Rtl6, Stx17, Slc2a3, Kpna4, Rps8, Tfg, Llgl2, Ranbp2, Ndufv2, Cyp46a1, Timm44, Ptp4a1, Carmil1, Msto1, Plxnb1, St13, Pias1, Inpp5a, Brsk1, Frat2,
Hook1, Mrps27, Clba1, Noa1, Alyref2, Bcat2, Pigo, Ehd1, Slc41a2, Cep63, Lrig1, Mfsd12, Lyrm9, Hoxa7, Sarm1, Tent2, Klhl22, Nfkb2, Matcap1, Qrich1, Arrdc3, Hipk2, Cul2, Nptx1, Tex2,
Ficd, Dop1a, Syne2, Dusp8, Snx12, Lysmd1, Cenpn, Zc3h6, Entpd7, Rpl5, Zfp24, Sumo3, Atad2, Ncs1, Spsb3, Ahsa2, Dtwd1, Pcyox1l, Epc1, Ncbp3, Prpf40b, Dnajb6, Pou2f2, Atad5, Psmf1,
Arl4c, Ppm1g, Fkbp4, Nt5c3b, Gclc, Uimc1, Mrps33, Chd2, Kdsr, Txn2, Zfp644, Tmem39a, Limk1, Rnf7, Cd2ap, Tmem64, Fbxo42, Antxr2, Atf2, Grhl1, 1810010H24Rik, Tmcc1, Kctd21, Lsm11, Snd1,
Isca1, Rsrc1, Dab1, Pak4, Prr12, Sipa1l3, Ehd2, Synj1, Eaf2, Mterf3, Thbs3, Ddost, Psmd8, Bspry, Ing1, Adamts14, Nme2, Timm23, Castor2, Cfap298, Sike1, Gmcl1, Pcnx4, Sub1, Igf2bp3,
Wdfy2, Il21r, Tex264, Tubg1, Mpc2, Actn3, Wee1, Mief1, Dnal4, Mapkapk2, Dok6, Syp, Uchl3, Zdhhc23, Bcas2, Sltm, Kif3a, Sptan1, Mcfd2, Hcst, Pigq, Ets1, Fam78a, Ip6k1, Cdk19,
Actr2, Ddx18, Zdhhc20, Ndufa13, Larp4, Mxd1, Cyc1, Slc25a16, B4galt4, Zbtb8os, Kri1, Fchsd2, Tnks2, Gm21985, Rps23, Ttpal, Cfap97, Pwwp3a, Abcd3, Rfxap, Luzp1, Epb41l5, Sh3gl1, Exosc8, Marchf6,
Gm42878, Arid1b, Nmbr, Ttc21b, Csnk1d, Rnf44, Coq8a, Rsad1, Sir2l1, Map2k4, Strn3, Cdt1, Tsg101, Atg16l2, Wdr91, Galk2, Usf2, Ssh2, Gfer, Plpp5, Gm20431, H6pd, Kctd6, Chd1, Ggta1,
Plk1, Numb, Mcm7, Sephs1, Fus, Nsl1, Txn1, Mfsd6, Atg3, Naa60, Gm20390, Arfrp1, Adprs, Klc2, Itm2b, Rchy1, Cux2, Rbm38, Rbm11, Lpcat4, Vamp3, Spin1, Col5a1, Acad10, Cdc37l1,
Slc25a4, Ppp1r12c, Slc44a1, Caskin2, Rpl13a, Phip, Ppp2r2d, Gm3336, Sec63, Homer1, Rnf187, Agap3, Mrs2, Ube2n, Ppp1r7, Glcci1, Foxj2, Ppara, Atp1b1, Degs1, Hspe1, Gpr180, Mael, Pih1d2, Lrif1,
Palm, Tbc1d20, Cyp2r1, Cdc14a, Cep57, Mocos, Rps27a, Il10rb, Zfp292, Pgap2, Spata24, Srd5a3, Arl4a, Ears2, Rpl12, Dgcr6, Eif1a, Nfrkb, Tmem120a, Gypc, Stx2, C1galt1, Cutc, Sh3bp5, Gpd1l,
Cpsf1, Afg2a, Polr3g, D930048N14Rik, Zdhhc8, Msmo1, Crls1, Cpsf3, Klhl28, Radil, Proser1, Kin, Supt4a, Pmfbp1, Eef2kmt, Dnaja4, Zfp358, Slc20a1, Cox18, Marchf8, Usp20, Fkbp3, Lpgat1, Nsun6, Ppp5c,
Zfp326, Setd6, Ankrd10, Tdrd7, Pgm3, Slc25a24, Pbld2, Myh9, Wdr4, Rabggta, Vps4b, Rpl10a, Ddx39a, Dstyk, Per2, Dmxl1, Arhgap33, Kdm5a, Dlg1, Stk40, Fzr1, Dennd2d, Rabgap1l, Slc35g2, Gps1,
Pbx3, Plekha5, Scmh1, Ubn2, Alyref, Wtip, Sh2b3, Rap1gds1, Specc1l, Tbc1d25, Gpbp1l1, Prkcb, Patj, Gigyf2, Stxbp5, Taok2, Tmem41a, Tob1, Ramp1, Wdr5, Caprin2, Senp7, Sipa1l1, Snap29, Rpusd4,
Vps52, Lyrm4, Azin1, Nup133, Cdc42se2, Kif3c, Dennd1b, Zeb2, Crat, Gm5617, Mtmr14, Cnot7, C1ql4, Fli1, Dtx4, Gbe1, Pithd1, Casp8ap2, Secisbp2, Ep300, Cep72, Cspg4b, Slc35b2, Nin, Cct7,
Casp2, Coq3, Casp9, Ferry3, Mrpl12, Syngr2, Herpud1, Mpv17l2, Abhd16a, Paip1, Btrc, Ccsap, Erp29, Dus2, Memo1, Rcc1, Etfa, Acvr1c, Kdm3a, Sdccag8, Dcaf6, Smc3, Dnajb9, Sod2, Map2k7,
Iqck, Ypel3, 4933408J17Rik, Dazap1, Otulinl, Ddx55, Abhd10, Akap13, Tm9sf3, Trmt2a, Atmin, Zc3h10, Mt4, Ptcd2, Stx6, Rps10, Rnf170, Pex10, Aip, Tpcn1, Bora, Rps12, Slc39a14, Zfp281, N4bp2l1,
Zfp511, Nrtn, Dennd3, Elp2, Spns1, Ate1, Epc2, Mbd2, Fgf13, Dennd11, Pex6, Pitpnm2, Atp6v1c1, Hspa9, Zhx3, Hagh, Tmem106c, Mgme1, Kansl3, Bltp3b, Psd4, Prkca, Bclaf3, Luc7l2, Adprh,
Mdn1, Mast4, Fbxw4, Bptf, Eef1a1, Nceh1, Fbxo46, Acp1, Pdzd4, Zbtb25, Tdrd3, Cplane1, Arf3, Zbtb7a, Nln, Rer1, Lmtk3, Dedd, Tomm22, Spcs1, Arhgef1, Nans, Synpo, Ppp2r3a, Sp4,
A530084C06Rik, Slc39a6, Ccdc62, Arfgef1, Mtmr6, Lsm14b, Bmi1, Setd2, Pigw, Sumo2, Trmt1l, Gm10306, Ccnb1ip1, Unkl, E2f7, Usp34, Cacybp, Rpl36a, Ubqln1, Gpc1, Pus10, Mob3b, Zranb2, Setd3, Clcn3,
Hk2, Rnf217, Naa12, Zfp597, Rgs16, Fyn, Dhx30, Htatip2, Rap2a, Smagp, Tfeb, Ythdf2, Cbarp, Alkbh3, Clic4, Clint1, Msh6, Qsox1, Pik3cb, Rpl36, Prkacb, Eif5b, Atad2b, Mast1, Cbx7,
Styx, Dcaf10, Hadhb, Hdgfl2, Cebpd, Nsmaf, Mroh1, Wdr36, Ddx19a, Zfp768, Ssr1, Arhgdia, Tmem179b, Dexi, Smyd4, Cdk9, Rab35, Yars2, Tarbp2, Mycl, Hnrnpl, Slc12a6, Nrbp1, Sbf1, Ctps1,
Dipk2a, Stx12, Sco2, Anks1, Slain1, Spice1, Ppfibp1, Creb1, Copb2, Srp14, Cadm4, Rpl22, Pdk2, Axin1, Stk38l, Lsm14a, Cyth1, Ano6, Slc6a8, Rab11fip2, Mapda, Ap5m1, Gtf3c1, Iffo2, Nsd3,
Ift46, Mllt3, Camsap2, Ccnl2, Nabp1, Zcrb1, Med7, Samd15, Egln2, Engase, Cox15, Zfp746, Nubp2, Xylt2, Samhd1, Esrp2, Kansl1, Pex13, Hspa8, Ino80d, Slc12a4, Gcn1, Otud6b, Foxn3, Mex3b,
Tex30, Ergic2, Gse1, Eri3, Ttc14, Atp5pf, Ubxn2a, Gm20708, Cchcr1, Ca13, Chdh, Coch, Cyth2, Uso1, Midn, Ndufa11, Vps37d, Uba6, Fam174a, Ca2, Nemp1, Zfp628, Srpra, Mboat2, Alg12,
Ehmt1, Pla2g5, Ostf1, Shisa7, Mybl2, Gpam, Sec61a2, Tob2, Spmip7, Agtpbp1, Rad51d, Polr2m, Ripk2, Vti1b, Nipsnap2, Ublcp1, Bscl2, Gpaa1, Ninj1, Rad17, Zfp637, Ccdc97, Zfp703, Ptpn23, Ano4,
Rexo5, Vdac2, Acaca, Sgsm2, Rnps1, Hyou1, Cdc34, Rybp, Pop5, Megf9, Lig4, Micos10, Zdhhc17, Wwp1, Hnrnpk, Metap1, Mdh2, Tmem175, Prr23a1, Ccna2, Cul1, Cers5, Bag5, Gorasp2, Rpl18a,
Atxn7l3b, Herc2, Poli, Ube2s, Hdac4, Rnf38, Pabir1, Acbd5, Rasd2, Urb2, Stat3, Hikeshi, Myo9a, Rcan1, Abl2, Cnot1, Fbxo36, Tmed8, Aldh7a1, Bod1, Tmtc4, Ccz1, Morc3, Dcaf13, B3glct,
Adamts19, Disp3, Dhrs13, Rpl26, Kdm5c, Errfi1, Nudt6, Ubqln4, Fancf, Ap1s2, Tlk2, Mrpl49, Gdi2, Drg1, Zfp664, Zfp395, Bambi, Rnf128, Foxred2, Trap1, Tet2, Smarcd2, Enpp1, Slc60a2b, Ctnna3,
Trappc4, Slc25a32, Phospho1, Suv39h2, Rnf14, Cmtr1, Nt5c2, Lrrc20, Nr4a2, Cep76, Rnaseh1, Ubr3, Pierce2, Abcf3, Tstd2, Cyria, Rgl1, Cant1, Ube2q2, Lingo2, Nup210, Zmym3, Nckap1, Foxq1, Purb,
Vapb, Synm, Nup50, Eif4h, Atxn3, Lrig2, Cbfb, Sgpl1, Socs4, Ppp1r15b, Ube3b, Mgat4b, Tmem51, Tgfbr1, Pfdn4, Acat1, Rpl4, Vps28, Dgkz, Ints6l, Pfkp, Acot13, Ralgps2, Nfic, Zfp523,
Kif3b, Nhlrc1, Chmp6, Tmem229b, Ggnbp2, Ecd, Oaz2, Adsl, Otud1, Prkcq, Litaf, Pax5, Tiam1, Mtres1, Rbm46, Atr, Sesn1, Malsu1, Smg6, Sacs, Armc10, Dhx16, Slc67a2, Pcbd2, Cacnb2,
Tbc1d7, Pcyt1a, Grsf1, Ulk1, Mon2, Kdm5b, Lcorl, Creld2, Rac1, Chchd7, Ypel1, Tmie, Cab39l, Mogs, Gtf2h1, Kbtbd11, Myo19, Septin10, Cep83, Fank1, Map3k5, Stxbp3, Ube2g1, Tmem243, Rap2c,
Rlf, Tab2, Ago1, Zfp639, Poglut1, Ufm1, Capn7, Rpl31, Nudt9, Resf1, Rplp0, Cdk16, Twf1, Anp32a, Gpr176, Fam241b, Alg1, Pgrmc2, Ablim2, Dyrk3, Hint3, Ap3m2, Atp5mc3, Srrt, Evi5,
Pdia4, Glis2, Tor2a, Agfg1, Morf4l1, Arid4a, Stmn1, Cip2a, Acvr2a, Arl5b, Klhdc8b, Otulin, Angel2, Elf1, Ascc1, Phtf1, Pabpc4, Atrn, Ctnnb1, Dmbt1, Ahi1, Zfp706, Ctbp1, Tnnt1, Rnft1,
Copg2, Rnf6, G2e3, Zfp36l2, Disc1, Aup1, Agtrap, Emg1, Eepd1, Elk1, Fabp5, Gm5475, Dhcr24, Nudt18, Inpp5e, Dpy19l4, Tut7, Oxct1, Thumpd3, Ppp2r1b, Igf1r, Nsd2, Atp2c1, Ccno, Ubtd2,
Cdv3, Coro1a, 4933424G06Rik, Ranbp17, Camk2d, Bod1l, Cept1, Vcf1, Ipp, Chd7, Setd5, Myrf, Abhd17c, Zfp280d, Shf, Entr1, B4gat1, Csk, Nol6, Set, Psmd1, Raly, Yipf6, Cenpp, Zc3h18,
Nfyc, Vta1, Nxf1, Noc2l, Iqgap2, Abca5, Abhd12, Dpm1, Rnf11, Atp2b1, Uqcr10, Rnf145, Oxsr1, Ripply1, Tubb3, Rxrb, Pigf, Rpl19, Cbx4, Drc10, Sp1, Dyrk2, Khdrbs1, Ilf3, Cbll1,
Pde3b, Noc4l, Jakmip1, Ppp1cb, Pmepa1, F3, Gphn, Ppard, Orc4, Rpl34, Brd7, Traf2, Rab3ip, Ndfip2, Snx6, H2-K1, Tcf12, Gm20518, Mmp28, Mtdh, Frmd5, Vma12, Dnajb11, Fbxo22, 2810408A11Rik,
Fam90a1b, Tes, Asah1, Acad11, Phf23, Gabpb2, Atg7, Blm, Lrba, Glipr1, Tbl2, Dgka, Usb1, Furin, Pigg, Wfdc3, Rhbdd3, Adgrl1, Chka, Prkar2b, Trim13, Macroh2a1, Large1, Polk, Secisbp2l,
Slc15a4, Ttc39b, Tex15, Kcnj9, Taf3, Ccdc34, Prkci, Syngr1, Phf12, Kat14, Sec22c, Mef2a, Ankrd16, Lamc1, Polr2e, Sec62, Tmem120b, Gatc, Cnn2, Llgl1, Btbd8, Lilrb4a, Zbtb1, Siva1, Tmem63b,
Klhl11, Nbeal2, Kiz, Tubb6, Denr, Smim14, Rp9, Mipol1, Dcaf8, Slc7a6, Gart, Afg3l2, Retreg3, Ube2g2, Ist1, Golga3, Cwc22, Slc25a25, Abcg2, Trim68, Cryl1, Fance, Cenpw, Elac2, Rreb1,
Ptpra, Nyap1, Podnl1, Selenow, Cspp1, Med18, Maf, Traj41, Stat5a, Ppig, Smg9, Ralgps1, Pdlim5, Rasal3, Zfp652, Gapvd1, Gid4, Alkbh5, Katnip, Epb41l4b, Pdpr, Aff1, Baz2b, Crtc1, Cdkl3,
Ppp4c, Usp35, Dek, Taf15, Ankrd17, Gnas, Nipsnap3b, Nup153, Asrgl1, Lrrc42, Gng12, Arih2, Tirap, Ipo9, Zc3h14, Fastkd3, Spart, E2f6, Fbxo9, Als2cl, Atp2a3, Thrap3, Rnpepl1, Sapcd2, Ppa2,
Rcor3, Tbc1d10a, Prdm1, Cdyl, Brd9, Cyb561d1, Arhgef10l, Socs2, Dnajc3, Lrrc75a, Fbh1, Grik5, Bend3, Paics, Lrp12, Golt1b, Abt1, Samd10, Msrb1, Klhl42, Zdhhc9, Ubxn1, Cdc37, Sav1, Gm9903,
Acads, Ankrd12, Zdhhc5, Mrpl39, Kctd9, Rhno1, Rrm2, Snx5, Gzf1, Atg2b, Cmc1, Dcaf5, Dlst, Tlcd1, Fsd1l, Cisd2, Rwdd2a, Mapk6, Plpp1, Satb2, Sec61a1, Mtmr1, Sntg2, Zfp146, Aggf1,
Snx19, Stim1, Gm37988, Lin9, Gde1, Calm3, Btg3, Tom1, Pdcd5, Wdr25, Ppp4r3b, Sass6, Mettl15, Pacsin1, Hic2, Hoxa10, Tmed7, Usp53, Atp2a2, Cd164, Rpn2, Dhrs11, Ncln, Tas1r1, Mier2,
Zswim7, Rictor, Krit1, Mef2d, Ywhah, Ina, Dhfr, Gnpat, Cdk4, Kctd3, Ube2m, Ccdc40, Tnfaip3, Mia2, Sppl2b, Tmem59, Gm10801, Csrnp2, Synj2, Cln5, Ro60, Emc10, Bcs1l, Mrps2, Abr,
Gba2, Bcl7a, Mapk1ip1, Rps6ka5, Zfp69, Hells, Enpp4, Zbtb9, Gps2, Ppp1r16a, Tle3, Npdc1, Slc35e1, Tmem165, Nphp3, Fry, Kat6b, Prkag2, Ddx46, Ankrd54, Pkp4, Ahnak, Spryd7, Tox2, Slc72a1,
Gsk3a, Rbm12, Ccser2, Csnk1g2, Tmem43, Cog3, Dcph1, Atxn2l, Apc, Ssu72, Ino80, Jak2, Klhl17, Scn1b, Mettl25b, Akt2, Gin1, Snn, Znrf3, Meaf6, Mapkap1, Vps13b, Cpne1, Reps1, Arid1a,
Ikzf5, Foxn2, Nbeal1, Pitpnb, Wdr43, Dpy30, Rap1b, Hdhd2, Siral2, Zcchc2, Rasa2, Brca2, Usp36, Bri3bp, Ring1, Pxn, Mettl1, Zfp954, Focad, Gm29609, Coa8, Sart1, Sin3b, Ube2d2a, Twist1,
Atp6v0a1, Pafah2, Add1, Katnbl1, Zfat, Dclk2, Ube3c, Utp18, Usp4, Snx25, Ascc3, Frs2, Fam162a, Atxn2, Irf2, Snrpd3, Hip1r, Shpk, Cpeb3, Fam76a, Bag4, Spc25, Tent4b, Ark2n, Iars2,
Traj19, Fbxl2, Jade2, Vcp, Rps3, Sugct, Ccdc9, Map1lc3a, Pole, Srd5a1, Ep400, Dab2ip, Ciao3, Kmt2d, Gm21738, Blcap, Cpsf2, Zpr1, Khsrp, Otud4, Zfx, Thap3, Bcl2, Sfi1, Crlf2,
Dennd2c, Safb2, Agpat2, Prrc2a, Atf7ip, Vmn1r4, Dnaaf19, Arsb, Lrrc8a, Pdha1, Gon7, Mkrn1, 2410002F23Rik, Tbrg4, Slc38a2, Nudt17, Brwd1, Napepld, Traj42, Ppp2r5e, Klf11, Syndig1l, Bckdhb, Zfp382, Senp6,
Tmem11, Braf, Cage1, Tmem223, Kiaa0100, Wdfy1, Rcl1, Htr7, Arrb1, Trim62, Arrb2, Rmc1, Nlrx1, Mrps35, Ubr7, Nacc1, Rubcn, Cops6, 4930408O17Rik, Fhl2, Gdpd5, Tesmin, Usf1, Kcnc1, R3hcc1l,
Smim24, Pomp, Pum2, Ikzf3, Eif1b, Kif18a, Xpo4, Ythdf1, Rasa3, Cep78, Lrrc73, Fam72a, Pex11b, Sidt1, Map2k1, Nolc1, Zfp384, Crebrf, Mpnd, Tom1l2, Lemd2, Slx4ip, Ppp2cb, Rbl2, Itfg1,
E4f1, Pacrg, Ero1a, Sdk2, Hr, Wipf2, Klhdc10, Cry1, Gcsh, Ado, Ubr5, Fam220a, Mims2, Mrgbp, Baiap2, Shprh, Stoml1, Chuk, Slmap, Osbpl8, Pknox1, Cry2, Rab1a, Etf1, Psmb4,
Sufu, Gm9949, P3h1, Lnpk, Tln1, Zfp740, Commd1b, Snx14, Rmnd5a, Fkbp8, Mturn, Aasdh, Heg1, Ddhd1, Tlk1, Cpsf7, Myo6, Pms1, Hsd17b8, Dock9, Dcun1d1, Ccnyl1, Arf6, Ngly1, Api5,
Uckl1, Necap2, Vamp5, Map2k5, Nsun2, C730034F03Rik, Psen1, Ttll11, Peak1, Endov, Ankrd28, Slc25a51, Smarce1, Tbc1d2, Tmem62, Zmat2, Farp1, Tex10, Fbxo34, Spata1, Dnttip1, Fam193a, Eef1d, Ube3a, Zbtb11,
Nutf2, Arfgap3, App, Drc3, Ppm1a, Baz1b, Heatr6, Mvk, Sf3a2, Psmd5, Taf5, Cdk6, Morf4l2, Mkks, Morn1, Jkamp, Pfkfb3, Tmem183a, Clhc1, Zc3hav1, Cdk5rap2, Ddhd2, Ermp1, Zkscan17, Tspan17,
Srp19, Tnfrsf9, Sh3rf1, Surf6, Hnrnpd, Cyth3, Pmm1, Usp21, Vps13a, Rex1bd, Ntn3, Txndc11, Cul5, Hivep2, Retreg1, Hnrnpdl, Rcor1, Mkln1, Safb, Ywhae, Nbn, Dnajb5, Lag3, Ano10, Rela,
Trpc4ap, Daglb, Dhrs1, Hnrnpr, Ube2w, Lbr, Elmo2, Snx16, Rrp1b, Srrm2, Tnni3, Thoc3, Metap2, Sik1, Rab29, Vps37a, Afdn, Fhip2a, Usp48, Atf4, Plekhg3, Ldlrad3, Ubiad1, Dnajc5, Gm5113,
Rnf111, Tsc22d3, Nrep, Wdr1, Rnf149, Izumo4, Fmnl3, Smc6, Kdm4c, Sc5d, Tmem106b, Tipin, Tbc1d9b, Crip2, Cd83, Fa2h, Cep170, Tmem9b, Ift54, Zcchc9, Stam, Cask, Nemp2, Hnrnpul1, Mrps26,
Glrx5, Glce, Ass1, Coro6, Rce1, Acin1, Dnajc19, Orc2, Tigd5, Pcgf1, Gtf2h3, Edem1, Sfr1, Eif4g1, Ptprm, Ddx42, Hmg20a, Ndufb6, Sf1, Ckap5, Lemd3, Mapre3, Sf3a3, Sntb2, Mrpl14,
Golga4, Nap1l1, Map3k2, Atg2a, Pafah1b2, Slc25a3, Wdr26, Mrtfb, Pik3r2, U2surp, Cib2, Etv3, Slc30a5, Rbm25, Aars2, Mindy2, Adck2, Xrn2, Utp14b, Plekha2, Dux, Rab3gap2, Selenoi, Mipep, Ppif,
Alcam, Zfp668, Uxs1, Plbd2, Trp53inp1, Traf6, Myo1b, Vamp2, Rprd1a, Akr1b1, Nlk, Lrch1, Map4k5, Pfn1, Pnck, Prcc, Arid2, Hsf2, Hsp90aa1, Ccdc122, Naa20, Dcp2, Tmem135, Pdp1, Plekhj1,
Slc29a1, Tnip1, Madd, Tigar, Ctcf, Isl1, Bcl2l13, Erh, Tpmt, Pcid2, Brd4, Cul7, Plxnd1, Tfap4, Slc35b3, Msh3, Tcea1, Sms, Prmt9, Rplp2, Amotl2, Hnrnpa3, Nadk, Scyl1, Tmem200c,
B4galt1, Tmem201, Dlg3, Ramp2, Mettl25, Ube2j2, Eloc, Traj18, Ccdc59, Nol9, Slc25a19, Dhx40, Slbp, Lonp1, Zfp518a, Tsacc, Dstn, Naxd, Dop1b, Vav3, Ric1, Foxa3, Setx, Zbtb33, Snai1,
Napa, Dnaja2, Marchf7, Dag1, Nup188, Rap1gap, Mapk8ip3, Tmed5, Rpl35, Arl6, Clybl, Atg5, Gstcd, Smg7, Gfod1, Dnajc16, Rbm7, Cfap20, Trappc9, Anapc4, Cd55, Ifi206, Ube2j1, Arnt, Gbp8,
Galnt2, Eif5, Psmd7, Gpd2, Cryzl1, Tap2, Uvssa, Fastk, Tpm1, Ptpru, Tigd2, Slc12a2, Fdft1, Arl8a, Nav2, Prickle1, Med13l, Pkn2, Pgs1, Polh, Klhl10, Letm1, Mycbp, Lmnb1, Pdss1,
Brix1, Dna2, D16Ertd472e, Ppp1ca, Man2b2, Mob1a, Nr2c2, Cox6a1, Hdhd5, Atg16l1, Cnpy3, Tbccd1, Ghitm, Sacm1l, Oard1, Hps5, Timcc, Adcy3, Polr2d, Slc39a9, Zkscan5, Fbxo41, Brf2, Trpm7, Slc9a2,
Wdtc1, AA474408, Mtpn, Dnmt3b, Pkn3, Cdkn2aip, Prkar1b, Cyp51, Spa17, Dennd1a, Gars1, Mmaa, Tfb2m, Adcy9, Osgep, Slc35a1, Tm9sf2, Hnrnph3, Cacnb1, Nsfl1c, Ap5b1, Gins1, Kif21b, Slc66a2, Trib2,
Ercc6l2, Dtd2, Phf20, Pi4kb, Ppp1r13b, Actr3, Cdkn1c, Spata33, Tbca, Pakap, Tm2d1, Cep95, Rdh14, Kdm7a, Psip1, Oxld1, Stau1, Aunip, Slc30a9, Styxl1, Shld2, Ccdc126, Cnot8, Taf1d, Dnajc8,
Fbxo24, Dagla, Eaf1, Hpcal1, Atpaf2, Ext2, Fchsd1, Tubgcp2, Lgals8, Kpnb1, Il18r1, Pias4, Fbp1, Ndufb2, Jmjd1c, Nudt3, Egln1, Ankrd24, Trnp1, Hoxc5, Zfp882, Tsnax, Snx21, Acbd4, Lyzl4,
Nup214, Atxn7l2, Tigit, Jade1, Pde4dip, Kcnj12, Smarca4, Pole4, Enc1, Cltb, Nrdc, Hdlbp, Bzw1, Elac1, Atrnl1, Mysm1, Tmem181a, Gas2, Srrm1, Trp53inp2, Slc20a2, Raf1, Dusp1, Rbbp5, Frmd6,
Ythdf3, Zdhhc3, Mien1, Gpr3, Atl3, Exosc7, Slf2, Ppp2r5d, Kctd1, Fam13b, Arl6ip6, Plcg1, Palm3, Wapl, Bccip, Kat6a, Arpc4, Kctd18, Fxr2, Rptor, Ubash3b, Scaf11, E130114P18Rik, Wdr35, Trim36,
Erbb3, Arhgef7, Lsm6, Malt1, Rbbp6, Htra2, Adam9, Cops8, Pmaip1, Gadd45a, Pnpla8, Rab5if, Nudt19, Slc46a3, Hnrnpa2b1, Ttbk2, Trappc10, Brpf3, Hhat, Pdia6, Rad54l2, Il6st, Carmil3, Lmo4, Mau2,
Rpl35a, Pom121, Naa15, Uqcrh, Xtbd1, Mtf2, Mtfr1l, Usp8, Garnl3, Rnf103, Bcl6, Fxr1, Tmx4, Tm2d3, Apex1, Smad7, Dyrk1a, Psmd11, Slc30a2, Cyhr1, Lrrc47, Tsc2, Tk2, Ccpg1, Ston2,
Txndc16, Lmnb2, Impa2, Esco1, Eps15l1, Cnot11, Mtch2, Prkab1, Tbc1d16, Far1, Cdc20, Ptcd1, Ctdspl2, Zfp560, Zfand4, Rasgrp2, Gm10718, Gm9776, Cand1, Dock8, Banp, Tasp1, Zgpat, Habp4, Fam8a1,
Osbpl2, Lss, Cdk8, Ptpn22, Abcf2, Ankrd44, Prkcd, Daxx, Mbtps1, Lats2, Bltp3a, Lsp1, Tpk1, Xrn1, Tsen15, Nhlrc3, Utp4, Txnl4b, Nfatc2, Polr3e, Hps1, Mettl6, Dnaja1, Tmem131l, Pcnp,
Kifc5b, Jade3, Actn4, Klhdc1, Pet100, Rapsn, Ube2a, Oaz1, Chchd1, Xbp1, Lrrc8d, Mcrs1, Extl3, Smg1, Mtcl1, H2az1, Zfp275, Sos1, Eif3a, Dda1, Arhgap17, Cbln1, Spring1, Mmgt2, Vps9d1,
Igfbp4, Csnk2a2, Rps21, Kank2, Kmt5a, Rwdd3, Crtap, Rfx7, Lrfn1, Cnnm4, Egr2, Prkdc, Abcf1, P2rx4, Rell1, Ankle2, Cers2, Gm9958, Pigt, Ankrd40, Cyren, Taf9, Katnal1, Tbpl1, Me2,
Notch1, Nrm, Slc39a7, Flad1, Camta2, Ttc9c, Vps36, Chmp7, Fbxl20, Mms19, Pgam5, Hpf1, Atp1b3, Polm, Prrt1b, Lingo1, Txndc15, Capzb, Pim3, Acbd3, Slc61a1, Rest, Vasp, Slc35d1, Zfp507,
Cep170b, Pih1d1, Ldb1, Ccdc71, Eif2b4, Odf2, Sf3b3, Dnaaf5, Dyrk1b, Rbak, Pik3cd, Zmym5, Sptlc1, Slco3a1, Rps6ka3, Prss36, Map4, C1ql1, Kcnj4, Rmnd1, B4galnt3, Tmem164, S100pbp, Ddx50, Atp5mc2,
Eid1, Zbtb35, Eef1akmt1, Plekho2, Gm29394, Eeig2, Rnf114, Dnajc27, Zdhhc7, Washc1, Garre1, Lrrc1, Cep350, Cul3, Agfg2, Gm11437, Atf1, Calm1, Ociad1, Zfp236, Zc3h15, Snrpd1, Kctd15, Gm10643, Derl1,
Itpr2, Zscan25, Rmi2, Aagab, Ints11, Rabggtb, Dvl3, Mcee, Hspd1, Etv5, Prpsap1, Tbck, Bcl2l11, Gipc3, Card6, Eri2, Paxbp1, Adss2, Carhsp1, Scnm1, Arhgdib, Tomm5, Rab12, Eprs1, Rnf130,
Sptssa, Fbxo10, Gm28043, Supt3, Wdr41
